Hereditary Sensory Radicular Neuropathy
Homo sapiens, DisGeNET, curated associations

UMLS: C0086405
Class: Disease or Syndrome

Associated genes (4):
- DNMT1 (DNA methyltransferase 1): score 0.30; CTD; 1 papers
- NGF (nerve growth factor): score 0.30; CTD; 0 papers
- NTRK1 (neurotrophic receptor tyrosine kinase 1): score 0.30; CTD; 0 papers
- RETREG1 (reticulophagy regulator 1): score 0.30; CTD; 1 papers
